Organism: Homo sapiens
Source: Enrichr library GeDiPNet 2023
Set type: genes associated with a disease
Resource: http://gedipnet.bicnirrh.res.in/

Genes (123):
- ADNP (activity dependent neuroprotector homeobox)
- AFG2A (AAA ATPase AFG2A)
- ANKRD11 (ankyrin repeat domain 11)
- AP3D1 (adaptor related protein complex 3 subunit delta 1)
- ARCN1 (archain 1 coat protein complex I subunit delta)
- ARHGEF2 (Rho/Rac guanine nucleotide exchange factor 2)
- ARID1B (AT-rich interaction domain 1B)
- ARSG (arylsulfatase G)
- AUTS2 (activator of transcription and developmental regulator AUTS2)
- BBS1 (Bardet-Biedl syndrome 1)
- BLOC1S3 (biogenesis of lysosomal organelles complex 1 subunit 3)
- BRCA1 (BRCA1 DNA repair associated)
- BRCA2 (BRCA2 DNA repair associated)
- BRIP1 (BRCA1 interacting DNA helicase 1)
- C1QBP (complement C1q binding protein)
- CACNA1F (calcium voltage-gated channel subunit alpha1 F)
- CASC15 (cancer susceptibility 15)
- CC2D2A (coiled-coil and C2 domain containing 2A)
- CCDC28B (coiled-coil domain containing 28B)
- CDK13 (cyclin dependent kinase 13)
- CEP78 (centrosomal protein 78)
- CHD3 (chromodomain helicase DNA binding protein 3)
- CHD4 (chromodomain helicase DNA binding protein 4)
- CHD6 (chromodomain helicase DNA binding protein 6)
- CHMP1A (charged multivesicular body protein 1A)
- CHRDL1 (chordin like 1)
- CLDN16 (claudin 16)
- CLDN19 (claudin 19)
- CLRN1 (clarin 1)
- COL11A1 (collagen type XI alpha 1 chain)
- COL9A1 (collagen type IX alpha 1 chain)
- COL9A2 (collagen type IX alpha 2 chain)
- COL9A3 (collagen type IX alpha 3 chain)
- DNAH5 (dynein axonemal heavy chain 5)
- DNAJC21 (DnaJ heat shock protein family (Hsp40) member C21)
- DPYD (dihydropyrimidine dehydrogenase)
- EBF3 (EBF transcription factor 3)
- ECEL1 (endothelin converting enzyme like 1)
- EGFR (epidermal growth factor receptor)
- EMC1 (ER membrane protein complex subunit 1)
- ERCC2 (ERCC excision repair 2, TFIIH core complex helicase subunit)
- ERCC3 (ERCC excision repair 3, TFIIH core complex helicase subunit)
- ERCC4 (ERCC excision repair 4, endonuclease catalytic subunit)
- FANCA (FA complementation group A)
- FANCB (FA complementation group B)
- FANCC (FA complementation group C)
- FANCD2 (FA complementation group D2)
- FANCE (FA complementation group E)
- FANCF (FA complementation group F)
- FANCG (FA complementation group G)
- FANCI (FA complementation group I)
- FANCL (FA complementation group L)
- FANCM (FA complementation group M)
- FBN1 (fibrillin 1)
- GLRB (glycine receptor beta)
- GNAQ (G protein subunit alpha q)
- GPR143 (G protein-coupled receptor 143)
- GRIN2B (glutamate ionotropic receptor NMDA type subunit 2B)
- GTF2E2 (general transcription factor IIE subunit 2)
- GTF2H5 (general transcription factor IIH subunit 5)
- H1-4 (H1.4 linker histone, cluster member)
- H3-3A (H3.3 histone A)
- HARS1 (histidyl-tRNA synthetase 1)
- HERC2 (HECT and RLD domain containing E3 ubiquitin protein ligase 2)
- IFT54 (intraflagellar transport 54)
- KCNV2 (potassium voltage-gated channel modifier subfamily V member 2)
- KDM5B (lysine demethylase 5B)
- KIDINS220 (kinase D interacting substrate 220)
- LINC02422 (long independently transcribed non-coding RNA 2422)
- LOXL3 (lysyl oxidase like 3)
- LVRN (laeverin)
- MAD2L2 (mitotic arrest deficient 2 like 2)
- MAG (myelin associated glycoprotein)
- MBD5 (methyl-CpG binding domain protein 5)
- MBTPS2 (membrane bound transcription factor peptidase, site 2)
- MECP2 (methyl-CpG binding protein 2)
- MFF (mitochondrial fission factor)
- MIR184 (microRNA 184)
- MPLKIP (M-phase specific PLK1 interacting protein)
- MT-TS2 (mitochondrially encoded tRNA serine 2 (AGU/C))
- NEUROD2 (neuronal differentiation 2)
- NFIX (nuclear factor I X)
- NIPBL (NIPBL cohesin loading factor)
- NPLOC4 (NPL4 homolog, ubiquitin recognition factor)
- P4HTM (prolyl 4-hydroxylase, transmembrane)
- PACS2 (phosphofurin acidic cluster sorting protein 2)
- PALB2 (partner and localizer of BRCA2)
- PCYT1A (phosphate cytidylyltransferase 1A, choline)
- PDGFRA (platelet derived growth factor receptor alpha)
- PHIP (PHIP subunit of CUL4-Ring ligase complex)
- PIEZO2 (piezo type mechanosensitive ion channel component 2)
- POGZ (pogo transposable element derived with ZNF domain)
- PRMT7 (protein arginine methyltransferase 7)
- PROX1-AS1 (PROX1 antisense RNA 1)
- PRRX2 (paired related homeobox 2)
- PTPN11 (protein tyrosine phosphatase non-receptor type 11)
- RAD51 (RAD51 recombinase)
- RAD51C (RAD51 paralog C)
- RFWD3 (ring finger and WD repeat domain 3)
- RNF113A (ring finger protein 113A)
- RNU4ATAC (RNA, U4atac small nuclear)
- SETD5 (SET domain containing 5)
- SGSM1 (small G protein signaling modulator 1)
- SLC25A24 (solute carrier family 25 member 24)
- SLC39A8 (solute carrier family 39 member 8)
- SLX4 (SLX4 structure-specific endonuclease subunit)
- SMARCAL1 (SNF2 related chromatin remodeling annealing helicase 1)
- TBCE (tubulin folding cofactor E)
- TCF4 (transcription factor 4)
- TEAD1 (TEA domain transcription factor 1)
- TRIM37 (tripartite motif containing 37)
- TRIM8 (tripartite motif containing 8)
- TUB (TUB bipartite transcription factor)
- TYR (tyrosinase)
- UBE2T (ubiquitin conjugating enzyme E2 T)
- UBE3B (ubiquitin protein ligase E3B)
- USP9X (ubiquitin specific peptidase 9 X-linked)
- VARS1 (valyl-tRNA synthetase 1)
- VAX2 (ventral anterior homeobox 2)
- VSX1 (visual system homeobox 1)
- WAC (WW domain containing adaptor with coiled-coil)
- XRCC2 (X-ray repair cross complementing 2)
- ZDHHC24 (zDHHC palmitoyltransferase 24)

Gene list: Astigmatism
